Organism: Homo sapiens
Source: Harmonizome dataset DisGeNET Gene-Disease Associations
Set type: disease
Association: gene-disease associations curated from genetic association studies
Measurement: genetic association by data aggregation from genome-wide association and other genetic association studies

Genes (21):
APCS FGA B2M SAA1 LYZ APOA1 TTR APOA2 APOA4 PRNP IGSF3 MEFV GSN CRP LECT2 TNF TRIM21 CALR ACHE APOE APP

Gene list: Systemic Amyloidosis
Link: https://www.disgenet.org/browser/0/1/0/C0268380
